Gene set: regulation of endoplasmic reticulum stress-induced intrinsic apoptotic signaling pathway
Species: Homo sapiens
Database: Harmonizome dataset GO Biological Process Annotations
Description: Any process that modulates the frequency, rate or extent of an endoplasmic reticulum stress-induced intrinsic apoptotic signaling pathway. (Gene Ontology, GO_1902235)
Link: http://amigo.geneontology.org/amigo/term/GO:1902235
Set type: biological process
Association: gene-biological process associations from curated gene annotations
Measurement: association by literature curation

Genes (22):
- BCL2L11 (BCL2 like 11)
- CREB3 (cAMP responsive element binding protein 3)
- CREB3L1 (cAMP responsive element binding protein 3 like 1)
- DDIT3 (DNA damage inducible transcript 3)
- EIF2AK3 (eukaryotic translation initiation factor 2 alpha kinase 3)
- GRINA (glutamate ionotropic receptor NMDA type subunit associated protein 1)
- HERPUD1 (homocysteine inducible ER protein with ubiquitin like domain 1)
- IKBKG (inhibitor of nuclear factor kappa B kinase regulatory subunit gamma)
- LRRK2 (leucine rich repeat kinase 2)
- NCK1 (NCK adaptor protein 1)
- OPA1 (OPA1 mitochondrial dynamin like GTPase)
- PARK7 (Parkinsonism associated deglycase)
- PDX1 (pancreatic and duodenal homeobox 1)
- PMAIP1 (phorbol-12-myristate-13-acetate-induced protein 1)
- PRKN (parkin RBR E3 ubiquitin protein ligase)
- SELENOS (selenoprotein S)
- SERINC3 (serine incorporator 3)
- SPOP (speckle type BTB/POZ protein)
- SYVN1 (synoviolin 1)
- TMBIM6 (transmembrane BAX inhibitor motif containing 6)
- WFS1 (wolframin ER transmembrane glycoprotein)
- XBP1 (X-box binding protein 1)
